microRNA set: RP11-374M1.4
Species: Homo sapiens
Database: miEAA, NPInter mature

microRNAs (14):
- hsa-miR-4687-3p
- hsa-miR-3918
- hsa-miR-545-3p
- hsa-miR-3173-3p
- hsa-miR-4786-3p
- hsa-miR-106b-3p
- hsa-miR-765
- hsa-miR-1264
- hsa-miR-2861
- hsa-miR-22-3p
- hsa-miR-106a-3p
- hsa-miR-3064-3p
- hsa-miR-4723-3p
- hsa-miR-1272
